microRNA set: leaf development (GO:0048366)
Species: Arabidopsis thaliana
Database: miEAA, GO Annotations indirect mature

microRNAs (8):
ath-miR156f-5p ath-miR164a ath-miR160a-5p ath-miR160c-5p ath-miR396a-5p ath-miR396b-5p ath-miR160b ath-miR164b-5p
